GOBP_POSITIVE_REGULATION_OF_RELEASE_OF_SEQUESTERED_CALCIUM_ION_INTO_CYTOSOL
Mus musculus, MSigDB 2026.2.Mm, GO biological process

positive regulation of release of sequestered calcium ion into cytosol

Exact source: GO:0051281

Members (36):
Abl1, Akap6, Aplnr, Bax, Bdkrb1, Capn3, Casq1, Cd19, Cemip, Clec4b1, Cx3cl1, Cxcl10, Cxcl9, Cxcr3, Drd1, Ednra, F2, F2r, F2rl3, Gper1, Gpr39, Gsto1, Il13, Lhcgr, Npsr1,
Ntsr1, P2ry6, Pdpk1, Plcg1, Ptgdr2, Snca, Sri, Thy1, Trdn, Trpc1, Xcl1
